# proteasome core complex

Organism: Candidozyma auris
Source: Gene Ontology annotations
Aspect: cellular component
Evidence codes: IEA electronic annotation

A multisubunit barrel shaped endoprotease complex, which is the core of the proteasome complex.

Genes annotated directly: part of, IEA (28):
B9J08_000063, B9J08_000275, B9J08_001406, B9J08_001477, B9J08_002268, B9J08_002406, B9J08_002550, B9J08_002568, B9J08_002767, B9J08_002851, B9J08_003435, B9J08_003787, B9J08_004503, B9J08_005129, CJI97_000069, CJI97_000276, CJI97_001127, CJI97_001198, CJI97_001811, CJI97_001950, CJI97_002095, CJI97_002112, CJI97_002822, CJI97_002907, CJI97_003509,
CJI97_003859, CJI97_004949, CJI97_005213

Identifier: GO:0005839
Synonyms: macropain
Parent terms: is a intracellular protein-containing complex; is a catalytic complex; part of proteasome complex
Child terms with annotated genes: proteasome core complex, alpha-subunit complex (7)
